Organism: Homo sapiens
Source: Probes & Drugs

Targets (13):
- ADAM17 (ADAM metallopeptidase domain 17): biochemical pActivity 5.64
- COLH: biochemical pActivity 6.21
- GELE: biochemical pActivity 6.69
- MEP1B (meprin A subunit beta): biochemical pActivity 4.77; cellular pActivity 5.13
- MMP1 (matrix metallopeptidase 1): biochemical pActivity 6.76
- MMP12 (matrix metallopeptidase 12): biochemical pActivity 8.37
- MMP13 (matrix metallopeptidase 13): biochemical pActivity 8.4
- MMP14 (matrix metallopeptidase 14): biochemical pActivity 7.89
- MMP2 (matrix metallopeptidase 2): biochemical pActivity 7.89
- MMP3 (matrix metallopeptidase 3): biochemical pActivity 6.88
- MMP7 (matrix metallopeptidase 7): biochemical pActivity 4.89
- MMP8 (matrix metallopeptidase 8): biochemical pActivity 8.05
- MMP9 (matrix metallopeptidase 9): biochemical pActivity 8.06

Compound: NNGH
